# Sertoli cell-only syndrome

Organism: Homo sapiens
Source: Alliance of Genome Resources disease annotations
Evidence codes: IEA electronic annotation; IEP expression pattern

A male infertility disease characterized by male sterility, has material basis in azospermia without abnormal sexual development.

Associated genes (6):
- DMC1 (DNA meiotic recombinase 1): implicated via orthology, IEA based on Dmc1 (Mmu)
- DDX3Y (DEAD-box helicase 3 Y-linked): implicated via orthology, IEA based on bel (Dme)
- NUPR1 (nuclear protein 1, transcriptional regulator): implicated via orthology, IEA based on Nupr1 (Mmu)
- HNRNPL (heterogeneous nuclear ribonucleoprotein L): marker, IEP PMID:22245417
- MAST4 (microtubule associated serine/threonine kinase family member 4): implicated via orthology, IEA based on Mast4 (Mmu)
- DDX3X (DEAD-box helicase 3 X-linked): implicated via orthology, IEA based on bel (Dme)

Identifier: DOID:0050457
Synonyms: Del Castillo syndrome; germinal cell aplasia
Parent terms: is a male infertility; is a syndrome
